Organism: Homo sapiens
Source: Enrichr library DisGeNET
Set type: genes associated with a disease
Resource: https://www.disgenet.org

Genes (262):
NOX4, B2M, MMP2, MMP9, TMEM260, APRT, IGF1, IL1RN, DACT1, CLCN5, SLC4A1, FAH, IL2RA, SCT, EDN1, PAX2, SLC22A2, HP, SCNN1B, TMEM67, MYH9, HPS1, FSTL3, RMND1, HLA-B,
HAGH, BBIP1, CRH, VCAN, GLA, CFI, PGAM2, CC2D2A, INS, IFT27, SRY, CLIP2, TNF, NOTCH2, ANGPT2, ELN, MMP3, RETN, ERCC6, FN1, GCG, CD5L, MAGEE1, NOS2, CYP2D6,
DNASE1L3, MLXIPL, CYP3A4, CLDN19, BTK, CCNQ, HLA-DRB1, LIMK1, PNPLA3, WT1, LRIG2, CLCNKA, ADD1, TGFBR2, RARRES2, HMOX1, LAMB2, MIR150, SDCCAG8, CYBA, CYP24A1, CLCNKB, PTGS2, SELP, RASAL1,
HAMP, TMEM216, STX2, HSPA1A, NLRP3, IL6, RAPGEF5, REN, SLC7A9, BECN1, THBD, KCNE5, CD2AP, HLF, HOXA13, ADIPOR1, SLC37A4, IL10, GHRL, UMOD, IDH2, AVPR2, LCN2, CCR5, DZIP1L,
LDHA, BBS10, AMMECR1, MAFB, LDLR, CD59, C3, SEMA3A, PKD1, SERPINE1, RFC2, IL1B, IGFBP1, CRB2, LOC102724560, CRP, NR3C2, GATA3, STAT4, EIF2AK3, NPHP3, ACE2, OCRL, GIP, RPGRIP1L,
SIX5, ADM, MME, LMX1B, AHI1, HSPA4, PPARG, UTS2, ROS1, ALOX5, MEFV, WG, C1QL1, NOX5, COL4A3, ACE, TBC1D9, CBS, BMP7, MSH2, CHD4, SPINK1, NT5C1A, PNPLA6, ADAMTS13,
KL, CYP3A5, SEMA6A, ANGPTL8, SDC2, TGFB1, CD40, PTH, G6PC1, RENBP, ERCC8, PON2, ADIPOQ, RASSF1, POU2F2, EPO, FAM20A, TBL2, CABIN1, TIMP1, PRKCB, LCAT, ACSL4, IFNG, CLIC5,
ANKS6, CYP2C9, HMGA2, RNU1-4, MMACHC, BCL2L1, HPRT1, ADRB2, VEGFA, GHSR, PRPS1, ZNF592, APOL1, BSND, GTF2IRD1, CHRM3, SCNN1G, HNF1B, CYP11B2, SCARB2, HSPA1B, AGXT, WDR73, APOE, HSD11B2,
TTR, GTF2I, ABCB1, CPT2, DDAH2, COL4A1, ALK, KLK1, NPPB, ALB, CUL3, FLT1, ADD2, NPHP1, BAZ1B, PKD2, AGTR1, KCNQ1, IL1A, HSPG2, TNFRSF13B, LPA, ISG20, NPHS1, CTNS,
SMARCAL1, MTHFR, VWF, AGT, AKR1B1, MT-CO2, APOA4, PEA15, HBB, OLR1, GSN, PKHD1, HT, CTSG, HPSE2, SLC3A1, NAT2, VPS51, HIF1A, ABCC6, DPP4, OCLN, CLDN16, FGF23, ALMS1,
IL18, SALL1, SLC34A1, WDR19, VKORC1, IL1R1, SHPK, TLR4, DECR1, ITGA3, IFNA2, BCL2

Gene set: Renal Insufficiency
